Organism: Homo sapiens
Source: Harmonizome dataset GAD Gene-Disease Associations
Set type: disease
Association: gene-disease associations curated from genetic association studies
Measurement: genetic association by data aggregation from genome-wide association and other genetic association studies

Genes (26):
- LDLR (low density lipoprotein receptor)
- APOE (apolipoprotein E)
- CCDC92 (coiled-coil domain containing 92)
- GCKR (glucokinase regulator)
- MYLIP (myosin regulatory light chain interacting protein)
- LPL (lipoprotein lipase)
- SREBF2 (sterol regulatory element binding transcription factor 2)
- LIPC (lipase C, hepatic type)
- PCCB (propionyl-CoA carboxylase subunit beta)
- GMPR (guanosine monophosphate reductase)
- APOA5 (apolipoprotein A5)
- APOB (apolipoprotein B)
- STAG1 (STAG1 cohesin complex component)
- BTNL2 (butyrophilin like 2)
- KLF14 (KLF transcription factor 14)
- ZNF664 (zinc finger protein 664)
- APOA1 (apolipoprotein A1)
- APOC1 (apolipoprotein C1)
- APOA4 (apolipoprotein A4)
- JMJD1C (jumonji domain containing 1C)
- SBF2 (SET binding factor 2)
- DNAH10 (dynein axonemal heavy chain 10)
- CETP (cholesteryl ester transfer protein)
- APOC3 (apolipoprotein C3)
- WIPI1 (WD repeat domain, phosphoinositide interacting 1)
- PCSK9 (proprotein convertase subtilisin/kexin type 9)

Gene list: lipid levels
disease cluster belonging to disease group metabolic (Genetic Association Database)
